Organism: Rattus norvegicus
Source: Gene Ontology annotations
Aspect: biological process
Evidence codes: IEA electronic annotation; IEP expression pattern; IMP mutant phenotype

Genes annotated directly (20):
- Cyp11a1 (cytochrome P450, family 11, subfamily a, polypeptide 1): involved in, IEP PMID:14967917
- Cyp17a1 (cytochrome P450, family 17, subfamily a, polypeptide 1): involved in, IEP PMID:16214947; IEP PMID:17369198
- Ehmt1 (euchromatic histone lysine methyltransferase 1): involved in, IEP PMID:22496781
- Ehmt2 (euchromatic histone lysine methyltransferase 2): involved in, IEP PMID:22496781
- Gria1 (glutamate ionotropic receptor AMPA type subunit 1): involved in, IEP PMID:19591855; IEA
- Gria2 (glutamate ionotropic receptor AMPA type subunit 2): involved in, IEP PMID:19591855; IEA
- Gria3 (glutamate ionotropic receptor AMPA type subunit 3): involved in, IEP PMID:19591855; IEA
- Gria4 (glutamate ionotropic receptor AMPA type subunit 4): involved in, IEP PMID:19591855; IEA
- Grin1 (glutamate ionotropic receptor NMDA type subunit 1): involved in, IEP PMID:19591855
- Grin2a (glutamate ionotropic receptor NMDA type subunit 2A): involved in, IEP PMID:19591855
- Grin2b (glutamate ionotropic receptor NMDA type subunit 2B): involved in, IEP PMID:19591855
- Hif1a (hypoxia inducible factor 1 subunit alpha): involved in, IMP PMID:18347136
- Hsd17b3 (hydroxysteroid (17-beta) dehydrogenase 3): involved in, IEP PMID:17485193
- Hsd3b1 (hydroxy-delta-5-steroid dehydrogenase, 3 beta- and steroid delta-isomerase 1): involved in, IEP PMID:17485193
- Kdm1a (lysine demethylase 1A): involved in, IEP PMID:22496781
- Kdm5b (lysine demethylase 5B): involved in, IEP PMID:22496781
- Kdm6b (lysine demethylase 6B): involved in, IEP PMID:22496781
- Srd5a1 (steroid 5 alpha-reductase 1): involved in, IEP PMID:19728174
- Star (steroidogenic acute regulatory protein): involved in, IEP PMID:16214947
- Urod (uroporphyrinogen decarboxylase): involved in, IEP PMID:19482825

GO term: response to fungicide
Any process that results in a change in state or activity of a cell or an organism (in terms of movement, secretion, enzyme production, gene expression, etc.) as a result of a fungicide stimulus. Fungicides are chemicals used to kill fungi.
Identifier: GO:0060992
Parent terms: is a response to toxic substance; is a response to antibiotic
